Organism: Homo sapiens
Source: Harmonizome dataset HMDB Metabolites of Enzymes
Set type: metabolite
Association: protein-metabolite associations by manual literature curation
Measurement: association by literature curation

Genes (80):
- PLSCR4 (phospholipid scramblase 4)
- PLCH2 (phospholipase C eta 2)
- ATP10D (ATPase phospholipid transporting 10D (putative))
- PITPNM2 (phosphatidylinositol transfer protein membrane associated 2)
- PLCXD1 (phosphatidylinositol specific phospholipase C X domain containing 1)
- PTDSS2 (phosphatidylserine synthase 2)
- ATP11A (ATPase phospholipid transporting 11A)
- PIK3CD (phosphatidylinositol-4,5-bisphosphate 3-kinase catalytic subunit delta)
- PIGL (phosphatidylinositol glycan anchor biosynthesis class L)
- PIGS (phosphatidylinositol glycan anchor biosynthesis class S)
- ATP11C (ATPase phospholipid transporting 11C (ATP11C blood group))
- PITPNM3 (PITPNM family member 3)
- PLCD1 (phospholipase C delta 1)
- PIGF (phosphatidylinositol glycan anchor biosynthesis class F)
- PLCG1 (phospholipase C gamma 1)
- PLCD4 (phospholipase C delta 4)
- PLSCR5 (phospholipid scramblase family member 5)
- PIGT (phosphatidylinositol glycan anchor biosynthesis class T)
- PITPNA (phosphatidylinositol transfer protein alpha)
- PIP4P2 (phosphatidylinositol-4,5-bisphosphate 4-phosphatase 2)
- PLCH1 (phospholipase C eta 1)
- PLCD3 (phospholipase C delta 3)
- PITPNB (phosphatidylinositol transfer protein beta)
- PIK3C3 (phosphatidylinositol 3-kinase catalytic subunit type 3)
- PLCXD2 (phosphatidylinositol specific phospholipase C X domain containing 2)
- PIK3CG (phosphatidylinositol-4,5-bisphosphate 3-kinase catalytic subunit gamma)
- PLSCR3 (phospholipid scramblase 3)
- ATP10B (ATPase phospholipid transporting 10B (putative))
- ATP8A1 (ATPase phospholipid transporting 8A1)
- PIGG (phosphatidylinositol glycan anchor biosynthesis class G (EMM blood group))
- PIK3CA (phosphatidylinositol-4,5-bisphosphate 3-kinase catalytic subunit alpha)
- PIGM (phosphatidylinositol glycan anchor biosynthesis class M)
- PLA1A (phospholipase A1 member A)
- PIGO (phosphatidylinositol glycan anchor biosynthesis class O)
- ATP11B (ATPase phospholipid transporting 11B (putative))
- PITPNM1 (phosphatidylinositol transfer protein membrane associated 1)
- PREX1 (phosphatidylinositol-3,4,5-trisphosphate dependent Rac exchange factor 1)
- PIGX (phosphatidylinositol glycan anchor biosynthesis class X)
- PIGN (phosphatidylinositol glycan anchor biosynthesis class N)
- PLEKHA8 (pleckstrin homology domain containing A8)
- PLCXD3 (phosphatidylinositol specific phospholipase C X domain containing 3)
- PIGW (phosphatidylinositol glycan anchor biosynthesis class W)
- PLCZ1 (phospholipase C zeta 1)
- INPP5D (inositol polyphosphate-5-phosphatase D)
- PISD (phosphatidylserine decarboxylase)
- PLCB1 (phospholipase C beta 1)
- ATP8B2 (ATPase phospholipid transporting 8B2)
- PLCB4 (phospholipase C beta 4)
- PLSCR1 (phospholipid scramblase 1)
- CAVIN2 (caveolae associated protein 2)
- PLCB3 (phospholipase C beta 3)
- ATP8A2 (ATPase phospholipid transporting 8A2)
- PLSCR2 (phospholipid scramblase 2)
- PIGY (phosphatidylinositol glycan anchor biosynthesis class Y)
- PLCB2 (phospholipase C beta 2)
- PIGQ (phosphatidylinositol glycan anchor biosynthesis class Q)
- PIGH (phosphatidylinositol glycan anchor biosynthesis class H)
- PIGV (phosphatidylinositol glycan anchor biosynthesis class V)
- ATP9A (ATPase phospholipid transporting 9A)
- PIGB (phosphatidylinositol glycan anchor biosynthesis class B)
- PIP4P1 (phosphatidylinositol-4,5-bisphosphate 4-phosphatase 1)
- PIGC (phosphatidylinositol glycan anchor biosynthesis class C)
- ATP8B3 (ATPase phospholipid transporting 8B3)
- INPPL1 (inositol polyphosphate phosphatase like 1)
- PLCG2 (phospholipase C gamma 2)
- TPTE2 (transmembrane phosphoinositide 3-phosphatase and tensin homolog 2)
- PITPNC1 (phosphatidylinositol transfer protein cytoplasmic 1)
- PIGA (phosphatidylinositol glycan anchor biosynthesis class A)
- PLTP (phospholipid transfer protein)
- PIGZ (phosphatidylinositol glycan anchor biosynthesis class Z (Gwada blood group))
- PTDSS1 (phosphatidylserine synthase 1)
- ACAP1 (ArfGAP with coiled-coil, ankyrin repeat and PH domains 1)
- PIGU (phosphatidylinositol glycan anchor biosynthesis class U)
- ATP10A (ATPase phospholipid transporting 10A (putative))
- ATP8B4 (ATPase phospholipid transporting 8B4 (putative))
- ATP8B1 (ATPase phospholipid transporting 8B1)
- PLCE1 (phospholipase C epsilon 1)
- PTEN (phosphatase and tensin homolog)
- ASAP1 (ArfGAP with SH3 domain, ankyrin repeat and PH domain 1)
- PIK3CB (phosphatidylinositol-4,5-bisphosphate 3-kinase catalytic subunit beta)

Gene list: PIP2(18:1(9Z)/18:1(11Z))
Link: http://www.hmdb.ca/metabolites/HMDB10088
